Organism: Homo sapiens
Source: Gene Ontology annotations
Aspect: biological process
Evidence codes: IDA direct assay

Genes annotated directly (1):
- HSPA8 (heat shock protein family A (Hsp70) member 8): involved in, IDA PMID:23921388

Further genes annotated to more specific terms (140):
- ADD1 (adducin 1)
- ADD2 (adducin 2)
- ADD3 (adducin 3)
- APC (APC regulator of Wnt signaling pathway)
- APC2 (APC regulator of Wnt signaling pathway 2)
- APOE (apolipoprotein E)
- ARAP1 (ArfGAP with RhoGAP domain, ankyrin repeat and PH domain 1)
- ARFGEF1 (ARF guanine nucleotide exchange factor 1)
- ARHGAP28 (Rho GTPase activating protein 28)
- ARHGAP6 (Rho GTPase activating protein 6)
- ARHGEF18 (Rho/Rac guanine nucleotide exchange factor 18)
- ARHGEF2 (Rho/Rac guanine nucleotide exchange factor 2)
- ARHGEF7 (Rho guanine nucleotide exchange factor 7)
- ARPIN (actin related protein 2/3 complex inhibitor)
- ATXN7 (ataxin 7)
- AVIL (advillin)
- BMERB1 (bMERB domain containing 1)
- CAMSAP2 (calmodulin regulated spectrin associated protein family member 2)
- CAPG (capping actin protein, gelsolin like)
- CAPZA1 (capping actin protein of muscle Z-line subunit alpha 1)
- CAPZA2 (capping actin protein of muscle Z-line subunit alpha 2)
- CAPZA3 (capping actin protein of muscle Z-line subunit alpha 3)
- CAPZB (capping actin protein of muscle Z-line subunit beta)
- CAV3 (caveolin 3)
- CDH5 (cadherin 5)
- CFL1 (cofilin 1)
- CGNL1 (cingulin like 1)
- CIB1 (calcium and integrin binding 1)
- CKAP2 (cytoskeleton associated protein 2)
- CLASP1 (cytoplasmic linker associated protein 1)
- CLASP2 (cytoplasmic linker associated protein 2)
- CLIP3 (CAP-Gly domain containing linker protein 3)
- CLU (clusterin)
- CORO1A (coronin 1A)
- CORO1B (coronin 1B)
- CRYAB (crystallin alpha B)
- CTNNA2 (catenin alpha 2)
- CYRIB (CYFIP related Rac1 interactor B)
- DLC1 (DLC1 Rho GTPase activating protein)
- DNAI3 (dynein axonemal intermediate chain 3)
- DYRK1A (dual specificity tyrosine phosphorylation regulated kinase 1A)
- EML2 (EMAP like 2)
- EPS8 (EGFR pathway substrate 8, signaling adaptor)
- F11R (F11 receptor)
- FGF13 (fibroblast growth factor 13)
- FLII (FLII actin remodeling protein)
- GAS2L1 (growth arrest specific 2 like 1)
- GAS2L2 (growth arrest specific 2 like 2)
- GMFB (glia maturation factor beta)
- GMFG (glia maturation factor gamma)
- GSN (gelsolin)
- HDAC6 (histone deacetylase 6)
- HDGFL3 (HDGF like 3)
- HIP1R (huntingtin interacting protein 1 related)
- HSPG2 (heparan sulfate proteoglycan 2)
- IAPP (islet amyloid polypeptide)
- INPP5J (inositol polyphosphate-5-phosphatase J)
- INPP5K (inositol polyphosphate-5-phosphatase K)
- KANK1 (KN motif and ankyrin repeat domains 1)
- KANK2 (KN motif and ankyrin repeat domains 2)
- KANK3 (KN motif and ankyrin repeat domains 3)
- KANK4 (KN motif and ankyrin repeat domains 4)
- KATNB1 (katanin regulatory subunit B1)
- LDLR (low density lipoprotein receptor)
- LIMA1 (LIM domain and actin binding 1)
- LMOD1 (leiomodin 1)
- LMOD2 (leiomodin 2)
- LMOD3 (leiomodin 3)
- MAP1B (microtubule associated protein 1B)
- MAP2 (microtubule associated protein 2)
- MAPRE1 (microtubule associated protein RP/EB family member 1)
- MID1IP1 (MID1 interacting protein 1)
- MIR138-1 (microRNA 138-1)
- MIR149 (microRNA 149)
- MIR20A (microRNA 20a)
- MIR21 (microRNA 21)
- MIR214 (microRNA 214)
- MIR31 (microRNA 31)
- MT-RNR2 (mitochondrially encoded 16S RNA)
- MYADM (myeloid associated differentiation marker)
- MYOC (myocilin)
- NAV3 (neuron navigator 3)
- OAZ3 (ornithine decarboxylase antizyme 3)
- PAK2 (p21 (RAC1) activated kinase 2)
- PFDN1 (prefoldin subunit 1)
- PFDN2 (prefoldin subunit 2)
- PFDN4 (prefoldin subunit 4)
- PFDN5 (prefoldin subunit 5)
- PFDN6 (prefoldin subunit 6)
- PFN1 (profilin 1)
- PHLDB2 (pleckstrin homology like domain family B member 2)
- PICK1 (protein interacting with PRKCA 1)
- PIK3CA (phosphatidylinositol-4,5-bisphosphate 3-kinase catalytic subunit alpha)
- PIK3R1 (phosphoinositide-3-kinase regulatory subunit 1)
- PLEKHH2 (pleckstrin homology, MyTH4 and FERM domain containing H2)
- PPFIA1 (PPFI scaffold protein A1)
- PRKCD (protein kinase C delta)
- PRKN (parkin RBR E3 ubiquitin protein ligase)
- RAB40B (RAB40B, member RAS oncogene family)
- RDX (radixin)
- RHPN1 (rhophilin Rho GTPase binding protein 1)
- RHPN2 (rhophilin Rho GTPase binding protein 2)
- RHPN2P1 (rhophilin Rho GTPase binding protein 2 pseudogene 1)
- S1PR1 (sphingosine-1-phosphate receptor 1)
- SCIN (scinderin)
- SHANK1 (SH3 and multiple ankyrin repeat domains 1)
- SHANK3 (SH3 and multiple ankyrin repeat domains 3)
- SLIT2 (slit guidance ligand 2)
- SMAD4 (SMAD family member 4)
- SNCA (synuclein alpha)
- SPEF1 (sperm flagellar and cilia associated 1)
- SSH1 (slingshot protein phosphatase 1)
- SSH2 (slingshot protein phosphatase 2)
- SSH3 (slingshot protein phosphatase 3)
- STMN2 (stathmin 2)
- SVIL (supervillin)
- SWAP70 (switching B cell complex subunit SWAP70)
- TACSTD2 (tumor associated calcium signal transducer 2)
- TAOK1 (TAO kinase 1)
- TBCD (tubulin folding cofactor D)
- TJP1 (tight junction protein 1)
- TMEFF2 (transmembrane protein with EGF like and two follistatin like domains 2)
- TMOD1 (tropomodulin 1)
- TMOD2 (tropomodulin 2)
- TMOD3 (tropomodulin 3)
- TMOD4 (tropomodulin 4)
- TMSB4X (thymosin beta 4 X-linked)
- TPX2 (TPX2 microtubule nucleation factor)
- TREM2 (triggering receptor expressed on myeloid cells 2)
- TRIM54 (tripartite motif containing 54)
- TRIOBP (TRIO and F-actin binding protein)
- TTBK2 (tau tubulin kinase 2)
- TUBB4A (tubulin beta 4A class IVa)
- TWF1 (twinfilin actin binding protein 1)
- TWF2 (twinfilin actin binding protein 2)
- VBP1 (VHL binding protein 1)
- VIL1 (villin 1)
- VILL (villin like)
- WAS (WASP actin nucleation promoting factor)
- WASF2 (WASP family member 2)

GO term: negative regulation of supramolecular fiber organization
Any process that stops, prevents or reduces the frequency, rate or extent of fibril organization.
Identifier: GO:1902904
Parent terms: is a negative regulation of cellular component organization; is a regulation of supramolecular fiber organization
Regulates: negatively regulates supramolecular fiber organization
Child terms with annotated genes: negative regulation of microtubule depolymerization (25); negative regulation of actin filament depolymerization (32); negative regulation of actin filament polymerization (42); negative regulation of microtubule polymerization (12); negative regulation of actin filament bundle assembly (35); negative regulation of actin nucleation (9); negative regulation of sarcomere organization (1); negative regulation of cardiac myofibril assembly (1); negative regulation of amyloid fibril formation (15)
